Organism: Homo sapiens
Source: Harmonizome dataset HMDB Metabolites of Enzymes
Set type: metabolite
Association: protein-metabolite associations by manual literature curation
Measurement: association by literature curation

Genes (34):
- APOA1 (apolipoprotein A1)
- APOA4 (apolipoprotein A4)
- APOA5 (apolipoprotein A5)
- APOB (apolipoprotein B)
- APOC3 (apolipoprotein C3)
- APOE (apolipoprotein E)
- CD36 (CD36 molecule (CD36 blood group))
- CEL (carboxyl ester lipase)
- CES1 (carboxylesterase 1)
- CETP (cholesteryl ester transfer protein)
- CPT1A (carnitine palmitoyltransferase 1A)
- CPT1B (carnitine palmitoyltransferase 1B)
- CPT2 (carnitine palmitoyltransferase 2)
- DGAT1 (diacylglycerol O-acyltransferase 1)
- DGAT2 (diacylglycerol O-acyltransferase 2)
- LIPA (lipase A, lysosomal acid type)
- LIPC (lipase C, hepatic type)
- LIPE (lipase E, hormone sensitive type)
- LIPF (lipase F, gastric type)
- LIPG (lipase G, endothelial type)
- LPL (lipoprotein lipase)
- MGLL (monoglyceride lipase)
- MOGAT1 (monoacylglycerol O-acyltransferase 1)
- MOGAT2 (monoacylglycerol O-acyltransferase 2)
- MOGAT3 (monoacylglycerol O-acyltransferase 3)
- MTTP (microsomal triglyceride transfer protein)
- P4HB (prolyl 4-hydroxylase subunit beta)
- PLB1 (phospholipase B1)
- PNLIP (pancreatic lipase)
- PNLIPRP1 (pancreatic lipase related protein 1)
- PNLIPRP2 (pancreatic lipase related protein 2 (gene/pseudogene))
- PNPLA3 (patatin like domain 3, 1-acylglycerol-3-phosphate O-acyltransferase)
- PNPLA4 (patatin like domain 4, phospholipase and triacylglycerol lipase)
- SLC27A1 (solute carrier family 27 member 1)

Gene set: TG(18:3(6Z,9Z,12Z)/22:2(13Z,16Z)/18:3(6Z,9Z,12Z))
Link: http://www.hmdb.ca/metabolites/HMDB53125
